GO term: positive regulation of mitotic nuclear division
Species: Aspergillus nidulans FGSC A4
Database: Gene Ontology annotations
Description: Any process that activates or increases the frequency, rate or extent of mitosis.
Identifier: GO:0045840
Synonyms: positive regulation of mitosis; up regulation of mitosis; up-regulation of mitosis; upregulation of mitosis
Parent terms: is a regulation of mitotic nuclear division; is a positive regulation of nuclear division; is a positive regulation of cell cycle process
Regulates: positively regulates mitotic nuclear division
Child terms with annotated genes: positive regulation of mitotic metaphase/anaphase transition (6)
Aspect: biological process
Evidence codes: IGI genetic interaction; IMP mutant phenotype

Genes annotated directly (3):
- nimA: acts upstream of or within, IMP PMID:1913824; IMP PMID:3294854; IMP PMID:6339527
- nimT (tyrosine protein phosphatase nimT): acts upstream of or within, IMP PMID:1913824
- ANIA_00808 (Set1-mediated histone H3-K4 methylation subunit Swd1): acts upstream of or within, IGI with AspGD:ASPL0000012068, AspGD:ASPL0000080189 PMID:24835271

Further genes annotated to more specific terms (6):
- ANIA_04735 (putative anaphase-promoting complex subunit Apc5)
- ANIA_05495 (putative ubiquitin conjugating enzyme (UbcK))
- ANIA_08002 (anaphase promoting complex subunit CDC16)
- ANIA_08013 (anaphase promoting complex subunit CDC23)
- ANIA_10088 (putative protein phosphatase PP1 regulatory subunit Sds22)
- ANIA_10394 (anaphase promoting complex subunit 11)
